Disease: ulnar-mammary syndrome
Species: Rattus norvegicus
Database: Alliance of Genome Resources disease annotations
Description: A syndrome that is characterized by posterior limb deficiencies or duplications, apocrine/mammary gland hypoplasia and, or dysfunction, abnormal dentition, delayed puberty in males, and genital anomalies and that has material basis in heterozygous mutation in the TBX3 gene.
Identifier: DOID:0060614
Synonyms: Pallister ulnar-mammary syndrome; Schinzel syndrome; ulnar-mammary syndrome of Pallister; UMS
Parent terms: is a autosomal dominant disease; is a syndrome; is a breast disease; is a Multiple Abnormalities
Evidence codes: IEA electronic annotation

Associated genes (1):
- Tbx3 (T-box transcription factor 3): implicated via orthology, IEA based on TBX3 (Hsa), Tbx3 (Mmu)
